Organism: Homo sapiens
Source: ChEA3 tissue library, colon
Content: genes co-expressed with the factor in samples of this tissue

Co-expressed genes (300):
RNF182, PDP1, TSPAN5, SLC27A6, UNC13A, SLC35F3, GFY, PPP2R2C, M1AP, TLCD5, ARL14EPL, LRRK1, PABIR2, DCBLD2, HBE1, POLR3G, MAGEA2, HEATR6, GTF3C4, UBE2FP3, OR51B4, CIBAR1, GTSF1, ABHD10, SH2D5,
PPP1R1C, GABRQ, ARHGAP29, RP11-451F20.1, CYCSP10, FRMD5, MAGEB2, AKAP12, HS6ST2, MTHFD1L, AP1S3, TEX36, CHAMP1, B4GALNT1, TICRR, PNPLA5, POPDC3, AP3S1, HOXC9, RP11-21I4.3, DIRAS1, ITPRIPL1, NUP188, UTP4, BBS10,
FRAS1, SLC10A4, CHD5, MEIOSIN, SHOX2, AACSP1, ELFN2, GART, LAPTM4B, ERRFI1, MTX3, EME1, QSER1, SCGB3A2, NAF1, TWNK, MAGEA3, GTF2H2C_2, MTHFD2, UBFD1, WNT16, KIF18B, CSAG3, PAICS, CIP2A,
MKI67, GSTM3P1, PCGF6, R3HDM1, LMX1B, CTD-2010I16.1, SACS, SYT3, EXOSC9, MAPT, PNO1, FOSL1, CPA4, AMZ2, PRPF8, PSAT1, PABPC1, USP46, TSSK5P, FBXO5, SPRY4, CILP2, PWWP3B, RAD23B, RP11-381E24.1,
RAC3, YARS1, ESPL1, LHX2, HASPIN, HUWE1, AASDHPPT, PRR11, ONECUT3, IPO9, WASF1, KIF18A, ANKRD40, PROSER2, ETV5, DCAF13, ZNF281, HMGA1, FAM234B, MCMBP, MOSPD1, PRMT5, DDX18, DRC2, PPRC1,
EMC1, BDNF, ODAD2, MCTS2, RP11-87N3.6, PPAT, GEMIN4, CCNYL2, PARP2, E2F3, TIAM1, MCC, RP11-216M21.4, SMURF2, RP13-685P2.7, ZNF29P, EREG, ACP7, PTPN11, LPAR3, EXOSC2, FXR1, TPX2, KLF14, FBXO41,
CDT1, KDM4D, USP39, EIF1AD, RPRD1A, SHCBP1, CDC27, RP11-564D11.3, TMEM221, CACNA1B, ULBP1, UTP18, CDC6, RP11-269G24.7, MYEOV, RGS20, RUMY4, XPO5, WNT8B, C18orf54, URB1, SKA3, GREB1L, MYH15, ZNF385B,
SEC14L4, RP11-242D8.2, PLAC8L1, DDX47, TECTA, NT5C3B, SLC7A5, DHX33, WWC2, ANKRD19P, CBX1, NALF2, NPTXR, NCAPG, GCSH, RRAGD, SYT1, PLK4, RAB38, OR51AB1P, SMG8, RP11-490K7.4, ERI1, LARGE2, MCM10,
KPNA2, MRPS23, E2F7, CYP24A1, OTX1, PRRT4, KPNB1, FANCI, CSNK2A1, HSP90AB1, AADAT, DOCK3, CKAP2L, MKX, GABRG2, ABHD12B, ZNF142, FBXL16, DDX46, ZIC5, ATG12, FASN, SETD7, SSH1, MAD2L1,
POLR1A, NTSR1, MKRN3, CAV2, QSOX2, NUP85, SEC23IP, PYCR1, LRIT3, TYMS, DUSP4, PRPS1P2, PRIM1, MTND5P15, MAGEB17, NUP93, ZNF280C, PHLDA1, KIF23, DHFRP1, SERTAD2, TIMELESS, STMN3, NUDCD1, RASGEF1A,
ADSL, CFAP418, GNL2, NKX1-2, FAM3C, DNAAF5, SRP68, PSIP1, STIL, CGB2, DMKN, NKX6-1, DNMT1, KICS2, FOXC1, ANKRD61, RPS6KB1, NKX2-8, DNMT3B, TEX10, RP11-677M14.6, RP11-426K3.1, GNAI1, FEN1, PDCD11,
CDCA5, STIP1, MED12L, SLC6A17, BYSL, NAA25, BCL9L, HAUS6, DEPDC1, RP11-110I1.5, SLC36A4, SLC25A32, DDIAS, CCT8, RRH, RP11-243J16.8, MSANTD4, DDX10, SLC41A1, ACTR5, NUCLEOLIN, BTF3L4, TUBGCP3, POLR1G, TMEM201

Transcription factor: SIX4 (SIX homeobox 4)
